Organism: Caenorhabditis elegans
Source: Gene Ontology annotations
Aspect: cellular component
Evidence codes: EXP inferred from experiment; IBA biological aspect of ancestor; IDA direct assay; IEA electronic annotation

Genes annotated directly (8):
- ilys-3 (Invertebrate-type lysozyme 3): located in, IDA PMID:27525822; IEA
- lgg-1 (Protein lgg-1): located in, IEA
- lgmn-1 (legumain): is active in, IBA
- lipl-1 (Lipase lipl-1): located in, EXP PMID:23604316; IEA
- lipl-2 (Lipase): located in, IEA
- lipl-3 (Lipase lipl-3): located in, EXP PMID:23604316; IEA
- lipl-4 (Lipase lipl-4): located in, EXP PMID:25554789; IEA
- lipl-5 (Lipase lipl-5): located in, EXP PMID:31340142; IEA

GO term: lysosomal lumen
The volume enclosed within the lysosomal membrane.
Identifier: GO:0043202
Parent terms: is a vacuolar lumen; part of lysosome
